# mmu-miR-467b-5p

Organism: Mus musculus
Source: DIANA-TarBase v9

Targets supported by HITS-CLIP (340):
Id2, Mpp1, Zranb2, Ppp2r5e, Pxk, Chd1, Clspn, Zfp644, Lnpk, Sft2d2, Zkscan1, Caprin1, Nup88, Calu, Arhgef12, Rere, C87436, Mtmr4, Fam98a, Ddhd1, Ranbp9, Slc30a5, Dot1l, Chic1, Mtmr3,
9530068E07Rik, Yaf2, Nol7, Alms1, Mon2, Arid2, Mad2l1, Crls1, Arhgdib, Gpd2, Adam1a, Pygl, Zfp954, Rapgef6, Kmt2e, Cpeb2, Syce2, Bpnt2, Snupn, Med14, Fxr1, Ncoa7, Ube3a, Aebp2, Pik3cb,
Flna, Lrrc8d, Sh3bp5, Hira, Naa25, Usp9x, Pafah1b1, Pptc7, Ern1, Herc6, Tbc1d20, Akap11, Gmfb, Ubc, Fhip2a, Cpsf2, Selenbp1, Gatad2b, Zmym2, Atp7a, Tec, Chst2, Cltc, Sbno1, Grb2,
Tut4, Asap1, Hltf, Rc3h2, Npm1, Mtf1, Rasgef1a, Dmxl1, Tmem183a, Rlim, Dnmt1, Egr2, Sf3b3, Dock10, Pja2, Rictor, Inpp5d, Mkln1, Vma21, Arhgef10, Alcam, Endod1, Rnf38, Ift56, Fem1c,
Ktn1, Ddx3y, Tpm4, Tox, Gabarap, Cul3, Cpped1, Atf1, Tbl1xr1, Ankrd17, Tm9sf1, Tubb4b, Kmt5b, Kif2a, Mbnl1, Adamts6, Nsd3, Topors, Snrnp200, Rnf19b, Uhrf2, Cdk19, Zbtb33, Pank3, Entpd5,
Cnot7, Usp42, Tet2, Clock, Arhgap45, Carmil1, Dop1a, Ide, Inpp4b, Ccnd2, Abce1, Smarcal1, Dpp8, Rps3, E2f2, Cd81, Dnajb9, Ankrd44, Ikzf3, Zfp518a, Rab11a, Dyrk2, Fbxo9, Sav1, Ube2a,
Rfwd3, Laptm5, Ahcyl1, Gyg1, Usp34, Dcp1b, Ctdspl2, Elf1, Rab3gap1, Sacs, Bclaf3, Ltn1, Rab21, Usp15, Trappc8, Casp2, Chd2, Zbtb41, Sec22b, Spry4, Zfc3h1, Mga, Kdm2a, Hif1an, Slc17a6,
Srp54c, Snx18, Prr11, Cert1, Dpysl2, Mboat1, Gpr171, Tmem70, Igsf23, Slc39a9, Ncaph, Cytip, Scd2, Tnfaip1, Pdzd8, Egr3, Rtn4, Sh3kbp1, Zranb1, Yipf6, Atf2, Zfp800, Sertad2, Ankrd52, Tmpo,
Rnf44, Psmc6, Brd1, Znrf3, Filip1l, Btbd7, Cs, Cyld, Golgb1, Gramd1b, Clk1, Spred1, Ipo7, Stt3a, Cntrl, Phf20, Rbm38, Atg3, Zfp770, Cat, Ankhd1, Ppp3cc, Rsbn1, R3hdm1, Espn,
Trps1, Foxj3, Zfp507, Tmem65, Npc1, Cand1, Senp5, Zfp367, Tnf, Eci2, Wee1, Polh, Piga, Setd5, Wdfy4, Ywhah, Tesk2, Hs2st1, Prkch, Hivep2, Eif2ak4, Cdk8, Cdc7, Ogt, Vps54,
Dock2, Rnf20, Rab2a, Vegfa, Tlk1, Rexo2, Zmym1, Emg1, Enc1, Lime1, Ssr3, Sall2, Elmo1, Rplp0, Tm9sf3, Mllt3, Stim2, Son, Ppp1r12a, Klhl28, Pcf11, Nfat5, Ncapg, Abcb7, Celf2,
Kdm5d, Ddx3x, Tgfbr2, Phip, Setbp1, Hipk3, Clk4, Heatr5b, Hif1a, Ppp2r5c, Eya3, Ccdc186, Rtca, Itm2a, Cux1, Ppp1r3b, Cul5, Mycbp2, Txnl1, Edem3, Herc1, Arhgef6, Tent5a, Zap70, Slc25a51,
Ikzf2, Prpf40a, Trp53inp1, Tanc2, Mapk1, Jmy, Ap1b1, Ergic2, Lefty1, Ak2, Ugcg, Tmem35b, Cavin3, Xiap, Pik3c3, Copb1, Lclat1, Fam120a, Sptbn1, Msl3, Rsbn1l, Ash1l, Ino80d, Ppp1r21, Ankib1,
Atp13a3, Zfp148, Ptbp3, Vps29, Nfia, Nucks1, G3bp2, Cpsf1, Rev3l, Nup98, H2az2, Gpr174, Tnks2, Hnrnpk, Chd9
